# autosomal recessive osteopetrosis 4

Organism: Danio rerio
Source: Alliance of Genome Resources disease annotations
Evidence codes: IEA electronic annotation

An osteopetrosis characterized by autosomal recessive inheritance that has material basis in homozygous or compound heterozygous mutation in the CLCN7 gene on chromosome 16p13.

Associated genes (1):
- clcn7 (Cl-/H+ antiporter 7): implicated via orthology, IEA based on CLCN7 (Hsa), Clcn7 (Mmu)

Identifier: DOID:0110944
Synonyms: infantile malignant osteopetrosis 2; OPTB4
Parent terms: is a autosomal recessive disease; is a osteopetrosis
